ciliary tip
Bos taurus, Gene Ontology annotations

Part of the cilium where the axoneme ends. The ciliary tip has been implicated in ciliary assembly and disassembly, as well as signal transduction.

Identifier: GO:0097542
Synonyms: cilial tip; cilium tip; flagellar tip; flagellum tip
Parent terms: is a cellular anatomical structure; part of cilium
Aspect: cellular component
Evidence codes: IBA biological aspect of ancestor; IEA electronic annotation; ISS sequence or structural similarity

Genes annotated directly (6):
- ARMC9 (armadillo repeat containing 9): is active in, IBA | located in, ISS
- CYLD (CYLD lysine 63 deubiquitinase): located in, ISS
- IFTAP (intraflagellar transport associated protein): is active in, IEA
- ODAD3 (outer dynein arm docking complex subunit 3): is active in, IBA
- SPEF1 (sperm flagellar 1): located in, ISS
- STK36 (serine/threonine kinase 36): is active in, IEA

Genes annotated directly: located in, IEA (18):
- ARL6 (ADP ribosylation factor like GTPase 6)
- BBS9 (Bardet-Biedl syndrome 9)
- CFAP221 (cilia and flagella associated protein 221)
- GLI2 (GLI family zinc finger 2)
- GRIN2B (glutamate ionotropic receptor NMDA type subunit 2B)
- IFT52 (intraflagellar transport 52)
- IFT54 (intraflagellar transport 54)
- IFT88 (intraflagellar transport 88)
- KIF7 (kinesin family member 7)
- LCA5 (lebercilin LCA5)
- NPHP3 (nephrocystin 3)
- PSMA6 (proteasome 20S subunit alpha 6)
- RP1 (RP1 axonemal microtubule associated)
- RPGRIP1 (RPGR interacting protein 1)
- TUBB (tubulin beta class I)
- TUBB1 (tubulin beta 1 class VI)
- TUBB3 (tubulin beta 3 class III)
- TUBB4A (tubulin beta 4A class IVa)
